Gene list: LB2518-MEL
Species: Homo sapiens
Database: Harmonizome dataset COSMIC Cell Line Gene Mutation Profiles
Set type: cell line
Association: gene-cell line associations by mutation of gene in cell line
Measurement: gene mutation by data aggregation

Genes (452):
OR8S1, POLR1A, CACNA1E, PKDREJ, PODXL, CELA2A, GRIK4, HHLA2, ADRA1B, GK2, NUDC, GEMIN5, PSG6, ZBTB20, SCN11A, NOS1, TDRD5, ZNF862, NRXN1, ZNF582, PDS5A, WDR45B, CD93, ADGRF3, MYH4,
SETBP1, CYP2A7, OR10H1, GNAT3, OR4A5, NBEAL2, MEGF6, COL2A1, FRG2C, CYP19A1, PLCH2, DSC3, UPK1A, OR2T6, HTT, FREM2, CARD14, DDX27, CDH17, CALCR, FPR1, SCN2A, SNX1, ITGB3, UGGT2,
ZNF729, ZPLD1, DSP, KDSR, EHD1, ALPI, SLC10A4, DNAH17, LARP4, SYNE1, SMARCC2, CDH23, MYH6, KLHL23, DRD1, ATP8A2, ABCA4, FAM149A, TG, JPH3, HBG1, MVP, FBXO43, ZNF165, LRRC53,
ZNF85, PAK1IP1, TTF2, LPA, ABCA8, SKIC3, SNAP91, HTR1D, ITGAD, ANTXR2, OR6C3, PCMTD2, MUC16, ADCY2, FCN2, EPC2, P3H2, COL5A1, NIPBL, ABCA2, PRRC2B, SERAC1, RFX4, IRX2, CHN1,
LRP1B, CDH9, RASSF9, CORIN, MAP7D3, ALPK3, ABTB1, TTN, POLRMT, TMEM132B, PRRC2A, GPRIN1, CCDC102B, OR2T1, SLC23A3, CD163L1, FCAR, MGLL, CCT2, CSMD2, GRID2, PRG4, CREBBP, SPECC1L, TRARG1,
POMT1, RP9, DNER, GLB1L3, NT5C1B, TSPAN8, TULP1, COPS7B, FAM47C, MUC2, VPS13C, MAL, PABPC4L, TRIM64B, KEL, PRKCI, PRB4, CLIC2, OTOP1, LAMA1, HBG2, IL17RC, TANGO6, JAKMIP1, RYR1,
SERPINA10, ATP12A, SIPA1L3, IFNA17, AVPR1B, HS3ST1, SPTY2D1, CNTN5, SLC6A6, E2F8, CMTM2, MYO1A, PLLP, CFAP44, SNTB1, NMUR2, NPVF, HHIPL2, SH3TC2, SLCO1B7, DYRK1B, PGLS, FGF18, HINFP, TPO,
STK33, ACSM2A, DISC1, MEN1, SSTR3, PREX1, PCCA, ARHGAP28, SLC7A9, NES, ABCA12, CHAC1, FREM1, RAD21L1, ROCK2, CLSTN1, PDE1C, NEXMIF, TRIM37, SLC24A2, MIER2, RNF41, KRT4, H2BC14, IRAG1,
IL18R1, TESPA1, GULP1, MAG, GALNS, CD40, GOLGA4, OR52M1, NCAM1, F7, PLEKHH1, ZDHHC23, FBXW4, ECPAS, TTC14, VASP, AK5, GHR, OR2M3, MAU2, ENAM, PTPN12, POU2F2, MARVELD2, ACAN,
AFM, FCGBP, OR8D2, CSN2, HEATR5A, ADAM28, IQCH, KLHDC4, OR2A7, CHD5, DNAH9, ITK, ATXN7, PTPRC, DGKH, OR13C2, SLC22A6, PI3, LTBP1, STAC3, SREBF2, PLCB1, STAB1, PTPRT, KRTAP10-9,
SLC7A6, SATB1, PRKDC, CELSR3, PAGE2, PDZD2, PEX26, PCLO, OR8J3, CRELD1, FASTKD2, RASA3, CNTNAP3, KRT28, SLC38A1, NEU1, PDE7B, NDST4, GNL1, KLHL7, DST, GLYR1, UBR1, DQX1, RC3H2,
GPX5, CEACAM5, SCEL, NPLOC4, COL11A2, PIGU, PERP, OR4A15, THSD4, OR8A1, C6, GDF15, GLYATL1, PRAMEF12, ANAPC5, GUCA1C, CNOT1, PCDHGA2, PXYLP1, ITGA7, ADAMTS6, FRRS1, ACACA, IL17RA, OTUD7B,
OR9Q2, CAND1, SPTLC3, BMAL2, IL12A, TRNT1, OR5D3, EIF3D, ANKAR, GALNT9, OXGR1, ZNF311, HOMER1, FMOD, OR4K15, HMGXB3, RPGRIP1, ILDR2, RGS3, CD300E, CEACAM18, SLITRK2, MYORG, GPR135, HOXB1,
KASH5, ZNF112, COL8A1, SPTBN4, HLA-DRA, NPHS1, BRWD1, KIF21B, PTPN22, CFTR, KIF5A, GBP4, KRT84, TMEM63C, AGBL4, CDH19, CAPN7, ZFPM2, MAPK14, FHIP1B, TTC39A, OR2D3, PCDH19, REEP2, CAMP,
DSCAM, URB1, TRIM9, TSHZ3, SLPI, CCT3, UGT1A1, PSMD4, SYT13, FGFR4, MCM3AP, TRIB3, SCN7A, PUS1, DNAH7, SLC30A8, OTOL1, AGRN, CACNA1C, L3MBTL4, CD101, CYLC2, KIF1A, TEKT3, HECW1,
SLC8A2, BFAR, APOBEC3G, STXBP1, NEBL, SPATA18, ASAP1, ZNF425, OR8B4, CAPNS1, VPS33A, MYL7, DHX30, HYDIN, MAGEA6, CASR, BMPER, TRPC7, LILRB5, DMKN, PPM1H, SLC30A3, CCR1, IQSEC1, ACSM1,
GCOM1, TOR1AIP2, WDFY4, CSMD1, MTA1, COQ5, TRAPPC13, UNKL, NRAS, SLCO4C1, ANO4, SELE, SEPTIN10, CMKLR1, KRTAP5-5, SERPINA2, SLC6A1, ARHGAP29, BOD1L1, PPP1R9A, RBFA, COL6A5, MYO18B, RAB11FIP4, SLC4A10,
FRAS1, FASTKD1, SLC22A25, SCN10A, CA6, TMEM131L, IGSF21, PKP4, TLE2, ABCB11, COL12A1, FUBP3, THADA, OR13F1, SPATA31A6, DNAH1, WWC1, CGREF1, OR2G3, ACOXL, OR10G4, NSRP1, MED25, PCDHG@, ENTREP3,
OR4M2, MUC4
